cellular_component (part 2 of 4)
Homo sapiens, Harmonizome dataset LOCATE Predicted Protein Localization Annotations

The part of a cell or its extracellular environment in which a gene product is located. A gene product may be located in one or more parts of a cell and its location may be as specific as a particular macromolecular complex, that is, a stable, persistent association of macromolecules that function together. (Gene Ontology, GO_0005575)

Link: http://locate.imb.uq.edu.au/searchpages/HumanGO:0005575.shtml
Set type: cellular component
Association: protein-cellular component associations by sequence similarity to localization sequences
Measurement: association by computational motif search

Genes, continued:
LDOC1, EXTL1, CSMD3, NTM-AS1, CASP1P2, EIF3G, FEN1, LIPK, IFITM5, C9orf153, LRRC66, KDM4A, CGN, DAPK2, EOGT, FMC1-LUC7L2, IBSP, CCDC138, LCP2, GFM1, ABHD6, LOC286238, MPTX1, CFHR1, LOC344065,
ABCD2, DBI, EYA1, ELP1, MON1B, KLC3, EEF1AKMT1, DEXI, KLK2, LOC402096, CORO6, HDGFL2, MTNR1A, ANAPC16, IZUMO3, MPPE1, LRRTM1, AXIN2, H2BC26, MNS1, MAN1B1, MMRN1, LGALS1, HAVCR2, CNBP,
CREB5, HVCN1, CMTR2, EIF1AX, GPC4, BCO2, DOLPP1, BOLA3, MCM6, SEPTIN4, GPRC5B, LOC646836, CENPQ, MAGEA12, MYO19, LETR1, IRX4, HS6ST2, FAM111A, GFI1B, GYG1, CCND1, GLCCI1, COPB1, KCNT2,
MTHFSD, FAM78A, FBXO8, GRIN2B, CACHD1, CALCOCO2, HNRNPD, HNRNPA1P7, MORC4, IQCH, CD70, DIPK2A, FGFR1OP2, MAP3K15, ABCC10, GREM2, ARHGEF25, DMD, ACVRL1, GPR150, LOC644058, MCC, MPP7, MVD, ATP8B2,
CYP27B1, EID2B, SLC71A3P, LOXL4, EML5, KRT72, AVPR1A, CXCL16, DACT3, SACK1G, ANKRD54, KIF4B, MIGA1, GYPC, C1orf185, ALK, CISD1, CCDC28A, C1orf210, BRD7, ARHGAP10, DBT, ACTN4, RACK1, DTX3,
GSG1L, A4GALT, ARPC5L, FMO5, DAP3, CCL7, ARL2BP, GFER, IGLL3P, ANKRD20A3P, GSR, IL2RA, CIB4, CHN1, CWC15, FOXL2, HSPA4, HBM, CIP2A, FXYD6-FXYD2, LARP1B, KRT25, GPANK1, GPCPD1, FCF1,
C6, GRHL2, COX17, ALX4, HSD17B2, CTPS1, AQP9, HRH3, C3orf52, EAPP, APPL1, MAFB, CUTC, CCDC134, DNAH10, KIF24, IGBP1C, EPYC, CLEC5A, B4GALT3, ELAVL3, DALRD3, MUSTN1, GARIN5A, EPHB2,
IFNA6, EEF1B2P3, GAPDHS, KRTAP8-1, FRRS1L, CACTIN, AKAP14, MTMR9, TMEM266, ABCC8, GPSM3, C19orf38, FAM43A, GPATCH11, LTB4R, DYNC2H1, ALG6, AARD, MMP11, MAGIX, C3orf49, AMER1, MAGOH, B3GALT4, FUBP1,
TRMT9B, CHCHD2, COG3, CD36, LCN6, HEATR6, GAD1, IL7, LAPTM5, CRACR2B, CR1, KPNA1, HOGA1, ARHGEF38, FLJ45482, LCE5A, MMP13, INPP5J, DSC2, EVC, FANCD2OS, EIF2S2P7, KRT37, FAHD2B, CFAP52,
LCE1D, ATP6V1E1, CPLX2, KLF13, GPR137B, MRPL40, MRGPRX2, CIB3, MUC6, CYB5B, ADAD1, MYH7, MYCBP2, CACNA2D2, HYAL2, KLHL26, DUS1L, JUNB, LOC102724985, KPRP, LOC644919, AAAS, IDO1, CLCA3P, CPEB4,
DKK3, CLDN14, LOC653631, ICA1L, GABRD, ARHGEF5, LCN10, MZB1, HSPA9, DNASE1L1, FOXO1, CRYZ, DAAM1, CUZD1, HAPSTR1, ARRB2, GAP43, FDPS, LOC644462, HDHD2, FCN1, DEFB131A, CCT6A, HCLS1, HHLA1,
FAM227B, CCL20, KBTBD8, DLL1, FNDC11, FAM41C, CAMK2N2, GSTM1, CUBN, LTBP1, CCDC157, KLHDC1, CD74, GSDMB, AKIRIN2, MAGEA9, IL21R, CPD, KRT24, COX6C, FUT6, CLDN11, GMFG, B3GAT1, COX4I1,
FAM199X, DBF4P1, CNBD1, CCT8L1P, GKN2, DLG4, ASB3, MYH3, MYO10, KLK14, MANBA, CRKL, ATP13A5, HDAC8, ALOX12, SMIM45, BCL6, MCM7, INSC, MRPL39, KIF25, CYSLTR1, DEFB106A, LRP11, AMY2A,
CDK2AP1, KRTAP4-4, ADH5P4, GAA, GABRB1, ISX, CALB1, ID3, FAM180B, HOXD8, DKKL1, HLA-A, CTH, ACRV1, EIF1B, MRGBP, BTG1, GOLT1B, KCNMB2, MMP3, IDH2, FAM90A20, ACVR1C, MS4A1, FAM151A,
EDNRA, LRRC10B, LOC644762, LIPC, CMC2, DDX54, DHX29, LOXL3, KLF4, CAPZA1, CCL27, GVINP1, CDKL3, CHRNA5, LY6G6D, AFDN-DT, CYYR1, EFCAB3, LXN, ACO1, FXN, GAPVD1, DCST1, AMY1A, DEFA5,
DPYSL4, MIR9-3HG, CD53, DOK6, GOLGA2P11, CCDC154, MTPN, DLGAP4, CHMP5, FOXP1, CALHM6, HIF3A, FAM209B, IFNGR1, GRM8, MAPK13, KIAA1614, AHRR, DPP3, BLMH, LINC00472, CPT1B, MAGED1, LOC441996, CLDN17,
BPHL, HOXD9, LOC391322, DYDC1, FHOD1, F2RL1, IFRD2, LRRC26, CXCL10, LOC440386, FTSJ3, GALNT12, COX6B1, EEF1A1P33, IFNE, LITAF, METTL4, ACOX3, LINC00474, DUXA, LOC643997, COX8A, GLYAT, LINC02872, FUT8,
AQP6, LCK, AURKC, FAM47A, ANKMY1, IRGQ, FLYWCH1, ASB2, KAT6B, CD200R1, MEIS1, IFTAP, CYP4A11, GPR42, MAN2A2, MSRB2, KLHL42, CITED1, DSG2, RFLNA, FOXE1, CHRD, DNM1L, KRT26, LUC7L,
KRT82, CPT1C, GNG10, DGLUCY, ACP5, CDH26, CTXN1, MYLK, LEPR, LRRTM4, CLBA1, CATSPER1, CPLX3, IGDCC4, CHMP2B, FANCB, HMGN2P46, CDC42P2, MYLK3, MMP1, ARL17A, FOXK1, DMRTA1, MORN3, LENG9,
MLC1, ITPKB, LOC440292, MUSK, AAK1, LOC642236, ACBD4, DPYD, LOC255187, HSF1, CROT, BASP1, CLSTN3, CNNM4, LOC642441, DPT, MTFR1, FAM78B, EREG, AQP7P2, ISYNA1, FKBP9, DNASE1L2, DGAT2L7P, ANKRD33B,
CTC1, CDS1, IL12B, LOC645598, ACTR1B, DPEP1, MATCAP1, CARD8, FOXN4, SACK1H, DDX42, KRTAP13-4, BICRA, AADACL2, GNPDA2, CABS1, C16orf82, FAM193A, LOC645262, LETMD1, ACOT7, EID2, DNAI7, HNRNPKP3, EIF3K,
ASCL1, MARCHF8, ACSF2, CELF2-AS1, COMMD6, TENT5C, ADM, MTERF2, ITM2B, LOC649305, EMP1, F2R, GTF3C4, LOC200726, ACOT6, MOB4, LOC643201, EQTN, ANKRD27, EFR3A, GNB2, ANKRD11, GPHRB, DNA2, CARD19,
IRF6, IL18BP, CARS1, KISS1, IKZF3, LPAR6, C16orf96, ADAMTS13, FAM120C, ABHD2, ATPAF2, ADGRG5, FAM161A, FBXO42, MESD, MKS1, PUM3, GREB1L, FNDC8, LOC645139, FAM106B, ATP6V0A1, COL11A2, H3C15, ELF2P4,
MYORG, GPS2, FCER2, H2BC10, FEZF2, MYBL1, INPP5E, LRRC14, EXOSC3, GPR75, LGALS4, CDKN1A, CSTL1, BIRC8, CPTP, HSD17B7P2, ALDH7A1, FAM201A, CLCN1, LARP4B, ATP5ME, DYNAP, EXO1, MSANTD3-TMEFF1, CCDC144BP,
ABCG1, LOC644335, FNBP4, FAM120A, KRT80, C1orf216, FBRSL1, METTL5, DERL1, MGAT4B, MRPL12, ATP6V1G2, CFAP99, KRTAP19-2, C17orf58, LOC442572, MED11, MAT2A, CSE1L, IFITM10, GFRA3, FAM234B, MICU1, GGA2, KANK2,
ACE, ALG14, ELK1, C4orf54, CCSER2, GPR63, SAXO6, LOC439994, ADAM29, CFAP144, MFSD8, MVP, LACTB, DUSP5, LINC01235, FMO4, NACA, LZTFL1, IL20RB, CRYAB, FSD2, DIRAS1, HERC6, CRHR1, EIF3B,
FBXO38, ANXA8, HSD17B7, COQ2, NACAD, JUP, IDS, INTS1, H2BC11, NAA35, COX7A2, KRTAP20-1, USF3, LMO3, HHLA2, FAM110B, ILDR2, GABRP, MEFV, ARPP19, NHSL1-AS1, AZGP1, CACNB3, RUBCNL, CCK,
AUNIP, LOC644852, CCSAP, AQP4-AS1, MFAP2, CPLX4, GLP2R, COMMD3, MAGEA3, LY6G6C, HLA-B, COX6B1P3, MT1JP, FAM27B, BPNT1, GATA3, MAP3K6, FRMD6, BCL2L14, IL17REL, CRTAP, HMGB3P30, LHX4, EHMT2, ABCA11P,
KCNJ6, ADH4, KCTD9, CAPN8, CDK5RAP2, DRICH1, CT45A3, EPS8L1, LINC00207, C17orf75, CD164, C1orf167, C11orf68, CSF3, CCDC28B, MCM4, ZBED8L, ERBB2, ARID1A, HNRNPA1P52, CCT7, BDH1, MYBPC1, DIAPH1, LETM1,
LY75-CD302, FAM220BP, ALG12, BMP15, DCLK1, CLLU1-AS1, HDGF, CDKN2A, ALKAL2, MKRN3, H1-1, HNF1A, GAB4, AGBL5, FSTL4, LCE3D, DENND4C, FAM24A, CSRNP2, HAGH, CLIC1, CNKSR1, LAMP3, WASHC4, LOC392364,
DPY19L1, MPC1L, ARHGAP27, ARF1, GEMIN4, ARL11, KRTAP6-1, KRTAP9-8, LMOD2, CHRNA3, CRYBB3, ERGIC2, HSPA12B, LRSAM1, LOC645354, MFSD12, LMX1A, LOC285697, CCDC8, LHX6, CIB1, COPS2, CCNB2, CD7, DUOX1,
ANAPC13, FCMR, H4C7, ATP5MC3, FER, GUCY1A1, LUZP1, APP, DCD, B3GLCT, LPIN1, ANK1, EMID1, LINC01545, ANKRD50, CFAP36, GPR153, ARNT2, KL, ESCO2, LIN9, LACTB2, LOC647070, LRPAP1, GDF11,
FBXO44, CHRNA9, LINC00523, LSMEM2, CD83, IL23R, DNAJC27, GIMAP1, DCBLD1, HAUS4, CGGBP1, MROH2B, FAM153A, CLVS2, AHCY, LINC01556, DDT, HJURP, CA1, HCP5, GPRC5C, FBXO6, CTDSP2, ENHO, DRG1,
ETFBKMT, CYB561D1, LOC647859, CHD9, FNBP1L, MAP2K7, IRF3, BSN, CLDN15, HOOK1, LHX3, DNAJC24, CCDC198, KRTAP26-1, CEP72, MAP1LC3B2, MXRA5, AWAT2, CC2D1B, LEFTY2, L3HYPDH, LINC00528, AHCYL1, BICD2, KRTAP6-2,
LYG2, ALKBH1, MRPL4, GPR32, MUC3B, KIF13B, MAP4K4, DYNLRB2, CCNF, MGLL, MED13, INSYN1, ADGRF5, CBX3, ARHGAP1, DRC8, CD33, ACOT11, DUSP13B, BAG2, DCLRE1C, MTA3, COMT, CAGE1, C5orf58,
ATP6V0B, KIZ, IGFBP7-AS1, LYZL2, CYP1B1-AS1, MORC3, DCP2, ACSM1, C19orf25, HRAS, BPIFA3, ALDH9A1, BOLA1, EML6, CENPU, FGF23, LINC01020, GSTO1, FAM241B, DUOXA1, MTSS1, MPC1, HMX3, FBXW12, C1QTNF2,
GLYCAM1, DDR1, TESMIN, DENND2A, ERN1, GABRR1, C22orf39, LRRC56, KLHL25, FRMPD1, GUSBP3, MAPK1, EPHX1, GSTT2, ADAMTS12, LOC646890, DUX4L6, LOC401410, AMN1, MYL4, GPR171, COQ5, H1-3, CACNA1I, MAJIN,
LOC388282, ADAM12, GPHA2, LINC00334, BBC3, H1-8, CDC25B, GPAA1, FRMD7, F12, LOC389895, ANKFY1, DIAPH3, MMP20, MBD2, LOC644525, COL1A1, DOK2, ATP6V0A4, A1CF, COA3, CCDC126, KRTAP19-6, FOXH1, ERO1B,
EDARADD, LY6G6F, ANKIB1, CD28, LINC02875, MIPEPP3, CDSN, FGF8, KCTD5, GCNT7, PLEKHG7, GPAT3, C3, FAM32A, ABI1, FZD4, KHDC4, CFAP418, MOSPD3, AARS1, CTDNEP1, EVL, COL6A1, NACA3P, MAP10,
CEP44, POFUT4, ATG14, FBXO30, DCAF16, LBX2, EIF4G3, LY6S-AS1, ARAP3, HES6, AP1M1, DST, DCP1A, DDX39A, DUSP6, ADORA3, EIF1AY, CASC2, TLE5, EFL1, LINC00310, CREM, FPR1, DGKB, HTR1B,
IRAG1, KXD1, GOLGA6L10, HNRNPA1P4, TRAPPC14, MYO1D, LTA, KCTD2, CXCL17, CEBPE, GPR18, LOC440895, EIF2B1, HSD17B10, DGCR6L, APRG1, ANXA13, CYP4B1, INS, DTNA, MORN1, CLIP3, ARRDC1-AS1, ATAD1, DNAJC5B,
ABAT, BMP6, LRRC37A2, NADK, MTA1, IL22RA2, LCP1, LINC00328, KRTAP5-9, CFB, MIP, FAU, FZD9, LINC00324, GCHFR, ADGRB3, DHRS4L2, KRTAP19-8, LYPD2, GET3, ACP6, CYP3A5, MEI1, MAPKBP1, KRT1,
LOC647481, HIGD1A, CRYBG1, HEXIM1, ASPHD1, GRAP2, DHX58, EVA1B, EPS15P1, ABCG2, C1QL2, H2BC3, CCDC197, KCNJ4, EPG5, C1DP3, LOC642852, FLG2, IFIT3, CCDC60, DMRTA2, CKAP5, CERS4, FOXA2, POU2AF3,
ARHGEF16, CD47, BRD3, PWWP3B, LOC401677, INSL6, HS6ST1, ISOC2, GON7, DCAF12L1, LOC442064, LRRFIP2, IMPA1, APPBP2, LST1, TSLIG3C, MYL12A, ENO1, MBL2, FAF2, LOC644145, MAD2L1BP, ADA, HELLS, C1orf87,
MTAP, MFSD6, KRTAP23-1, KRTAP5-3, HSP90AA6P, COX4I1P1, FGG, MECOM, ADARB1, ACTRT2, ALDH4A1, KLRG2, LRFN5, CPNE1, GARIN4, DSCR8, GNMT, BNIP3L, LOC646358, COLCA1, GJA3, CTNNB1, ENO4, ELMOD2, GALNT3,
GPR35, GPR162, SPOUT1, FXYD4, ARHGAP32, FAM204A, MSANTD4, CMIP, ARGFX, ODAD2, ENPEP, AGFG2, CYTH1, MAP3K14, FUCA2, ARHGAP19, TENT5B, ESR1, CCNY, DSE, CC2D2B, EMC1, LPIN3, DNAJC13, FREM2,
GCH1, CD22, CNTROB, KCNA5, DEFB114, CENPBD2P, FAM114A2, ICAM4, GPHN, MAPK9, APCS, DENND1C, CACNA2D3, MTND5P10, FAM193B, FPGT, ENG, CEP250, TAFA1, ATG13, CXorf65, TEDC1, LOC650157, CD274, CYB5D1,
GH2, FJX1, C6orf15, CDH17, HMSD, FOXM1, FOXD4, GOLGA3, IBTK, LOC646482, FSIP2, MARK2, HNRNPC, CDK2AP2, LINC01599, HTR3B, DDHD1, NEBL, DEFB128, AHDC1, MED27, ATP5MG, ABHD18, GGT7, UTP25,
FAM27E2, FAM225B, ESR2, SLF2, FUBP3, C9orf50, AGO4, HSPA2, CETP, EXOC3L2, MTCH1, AFF2, CRELD1, ANKRD13C-DT, IL6ST, ING1, LRIG1, ATP5F1C, KRTAP5-1, MRPL42, FBXL12, MALL, CST5, CDH23, LOC729305,
ARHGEF11, ADIPOR1, AIMP2, CCKBR, LOC343052, ADRA2A, ITK, ATP2B4, HIRIP3, ILRUN, BRCC3, HOXC13, CCZ1, FMNL2, GABRA5, LOC440330, HTN3, EPB41, CDH1, BAGE3, LINC00479, MYSM1, MSL3B, H2AC20, METRNL,
KRTAP4-1, DRAM1, ARG2, FNDC3A, CENPM, CHMP3, MED12, VCF1, LORICRIN, CNTLN, GPRASP1, GABRG2, LOC138971, LAMC2, CD34, CD4, LARP1, GAL3ST3, CRH, DUSP19, HEXD, EIF5A2, ABCC9, KLF7, HNRNPH1,
SLC49A4, IGF2, IRGM, FBXL6, MAK, LINC00598, CCDC107, COIL, CD68, CALR, FAM241A, F2RL2, NAA38, ITPA, HSFY1, ATP2A3, FRAS1, MARS2, DIS3L, PIMREG, CZIB, CNPY3, LINC01168, PAK6-AS1, DPH7,
LAMA3, CASP2, CEMIP, C12orf42, MFAP1, CENPO, CROCCP2, FSCN2, CSRP2, CD160, CTIF, C4BPB, ARL4C, HM13, FAM180A, MICALL1, FOLH1, MSI2, MT1M, GPKOW, FBXL22, CELF3, GPX7, EIF4H, CST4,
CLCN3, DNM1, ARMC9, ADGRB1, MTMR14, MMP28, CDC42EP1, BOC, FLACC1, HES5, CFC1B, LRATD1, MYO1A, KRT7, DEFB108B, CCL11, MLXIP, CALCA, DCUN1D2, LRRC27, CFAP20, CLK4, LTN1, BANF1, ADH5,
EIF4A1, ESF1, CHADL, LOC644717, EED, MTCL1, CITED2, KALRN, AQP2, ANKRD12, MIGA2, IFNA8, IPO8, HES2, LEPROT, MET, F2, GLB1L, MSH3, BCL2L11, KIR2DL3, BRD9, BLOC1S6, DNAJB1, FLJ41170,
MSH5, IRF2BP2, GALC, FAM151B, DIPK1C, FMO1, ID4, CDHR2, FRMD1, GDI2, KRAS, CGREF1, MSL1, MBD3L1, HDHD5, FBXL8, FBLL1, COL5A1, CYB561A3, DEGS2, RIDA, LOC285299, GOLGA6D, FLJ43681, MME,
NABP1, CHD6, RELCH, ATP5PB, MGAT5B, MKRN1, MPST, IL36R, ARFGAP3, LOC63930, EHMT1, BPTF, CSNK2A1, COXFA4L3, GRXCR2, GTF3C6, ILDR1, ABCD4, LOC644925, MARS1, LOC389842, LINC01148, FAM74A3, ADAM28, BCAM,
LINC00330, KRTAP21-1, CST8, HOPX, CFAP69, MAPK12, CCDC12, MRRF, LOC390876, MACROD2, BPIFA2, MYOZ1, GPR183, DOCK3, LTBP3, KCTD1, MNX1, BARHL2, CLDN1, KCNH6, GAGE13, COMP, CREBBP, CWF19L2, C18orf63,
MAMLD1, KCNQ1DN, COX16, MCTP1, HNRNPL, MDC1, KRTAP10-2, AOX1, LINC01019, ANKRD30BL, ATP7A, ENTPD1, HNRNPA1P66, GSC2, MAN2B2, GOLGA7B, DNASE2, COG5, KCTD6, LOC388553, EGFEM1P, MCM5, CES5A, DSC3, CYP4F8,
CTTN, MELK, DTD1, ALOXE3, APOBEC2, MNAT1, LOC653071, DEPDC7, MLKL, DNAAF11, FAM216A, HACL1, GPAM, IZUMO4, AGO1, ADH6, CD300LD-AS1, COX5B, FAF1, ALG11, GLI4, ANKZF1, GTPBP2, MBD1, LOC646870,
APOOL, CCNB1IP1, MUC5AC, CHST12, FAM86C2P, MBTD1, ALKBH4, LHX8, GMDS, CFAP298, FBXO4, ATP5MC2, GAK, GOLGA5, DDX19B, MKNK2, IKBIP, CWH43, GPLD1, FOXG1, C8B, GALR1, DUSP7, MDFI, DNLZ,
MACF1, CEL, DDB2, IL1B, KLHL40, GTF2H3, CREB3L1, MRGPRF, CD3G, LAS1L, FAM227A, MZT2A, ARPC1A, ATP13A2, KCNN4, CTDSP1, FBXW2, COG8, APOL1, SELENOH, CCHCR1, ACTA2, ALKAL1, CCDC137, LCMT2,
HNRNPCL1, A2ML1, IL26, GRIA3, METTL8, MIER1, KCTD20, ERH, FGF19, HNRNPA3P5, CYP26A1, MYCLP2, LOC644265, CPSF7, METTL15, CCDC181, LOC442446, LINC01060, C8orf58, COL3A1, CNOT3, GALNT1, GAD2, CTDSPL, ADCY6,
LHB, METTL6, GNAI1, MMP24, CHD2, AP5S1, AHSP, KRTAP11-1, LOC646665, ANAPC5, CEP295, DIRC1, GPD2, MS4A6A, CRYBB1, DUSP23, MAP6D1, CEP57L1P1, GRPEL2, EPB41L2, AMACR, ACSM6, FTO, COBLL1, CFAP221,
LOC643675, CAMSAP3, CTNND2, MXI1, LSM10, DRD4, KPNB1, MTERF3, GDPD5, ECM1, FBN1, BATF3, GPR20, HIBCH, CTRL, COTL1, GRAP, AP1B1, CNTN5, AGMO, F10, CDKL2, IFNW1, DLEC1, CALN1,
AFG3L2, HES7, L1CAM, EFCAB7, H2AZ2, GAPT, ABCC13, ARIH2OS, GRB14, MYBPHL, ATXN1L, HADHA, ADCY4, GRIA4, B4GALT1, LOC441259, DEFB104A, LOC440896, EIF4EBP1, KCNH5, ANXA11, APBA2, GSTZ1, MAGEE2, ETV2,
BMP1, KNSTRN, DEFB118, CXCL5, CDC34, DRGX, KCTD3, AFAP1L1, HELT, DLC1, ACVR1B, APC, AJAP1, APH1A, MIXL1, ARMC3, MFSD1, GOLGA8G, CLN8, ASB8, LINC00907, CD38, RUBCN, MARCHF4, CCT8P1,
MYOM3, FCRLA, ATP6V1B2, LOC440040, MERTK, ESPN, BAHCC1, GAB2, BUD13, GPN2, LOC643896, GRINA, MIS18A, AJUBA, ACCS, GABPB1, KPNA6, MOCS2, CETN2, DNAL4, KLF9, HEBP1, CCDC88C, IMPACT, L3MBTL2,
ADGRE3, HINT1P1, KRT86, KCNMB1, MT1A, HMGA2, KLHDC7B, AGER, COG7, GPC6, ERC2, GNB4, LOC649294, KRT40, BIRC3, ASB15, DMKN, HHIP-AS1, ELN, GALNT9, LASP1, DTWD2, ADIG, FAM90A25P, HTR2C,
FAM90A16, KLHL10, DHX30, ASCL3, EYA4, LOC646626, EMILIN1, NAXE, HORMAD1, IGSF9B, ITIH4, LAMB4, AP2A1, ARRDC1, FMN2, CCDC6, GFI1, LYVE1, ADH7, TEDC2, AKTIP, TERB1, MACROH2A1, EPHB1, CHKA,
KLK7, GJC2, MRPL37, MRPS16, HSD17B3, EEIG2, RTL8B, FAM167A, LINC00960, HOXA5, MRPS33, INHBB, IHO1, KLK6, DAPK1, GRID1, GSDMC, KANSL1L, MS4A10, GNGT2, LINC00587, C6orf52, EPB41L1, KLHL6, CAPZA2,
ARMC1, EVI5, DIRAS3, CBX5, LARP1BP1, DHH, GNG4, GIPC2, CCDC191, BCAS4, CLEC2L, DEFT1P, AKR1B10P2, ADAM33, GSTK1, MOP-1, APCDD1L, CCDC93, CAV3, LOC150519, ACTN2, LOC646670, MEX3A, MFN1, ERMP1,
LOX, FAM3D, CFAP97D1, ADPRH, DUS3L, LOC399715, C1QL1, BMP8A, ACOT8, FAM185A, MFSD2B, MARCHF1, LINC00239, GGACT, ATP2C1, LRRTM3, GNA12, CAMKV, FAM168B, N4BP2L2, CNPPD1, ERMARD, EXOC5, C3orf18, GBA3,
KLF2, FAM3A, GOLGA8K, RTL6, KREMEN2, ABCC4, LOC644357, IFFO1, GTSF1L, GOLGA7, MAPK8IP2, KPTN, DNAH2, CLN5, GRPR, LOC643085, FBXO34, BMS1P1, ENKD1, LYRM1, KCTD17, CYP4X1, KICS2, EXOC3L4, LINC00174,
IFNAR1, MAPK4, IGFBP7, DNAAF4, UQCC4, E2F6, EXT1, ADCYAP1R1, CRYGB, CCDC27, E4F1, CD226, GSG1, EGR4, BTNL2, ACTR5, FAM149B1, HCG4, DHRS4-AS1, KCNB2, HMGXB3, IGF2R, BICDL2, ECEL1, GSKIP,
CEP170, GRN, MBNL2, LINC00304, IARS1, LMTK1, CCIN, CCP110, HDC, BLOC1S4, LARGE1, IL22RA1, DCLK3, ASIC3, ITGA8, EXOC4, KCNK17, APLP2, ACTR10, MRPL57, HPS4, LZTR1, LRRC37A, KDM3A, CDK2,
SPATA31J1, DISC1, CACNA2D1, IRS3P, MAGEB6, CDIN1, DGKZ, CDCA7L, ARHGAP6, LOC441239, FLJ46284, CNTD1, EYA3, KCND1, CD300LF, MOAP1, CD40, ABHD5, FOXS1, ATRNL1, AGXT, HECA, C6orf118, DUX4L15, MIMS1,
ADRA2B, ADAM7, AZIN2, LGALSL, DIABLO, CKB, LINC01104, CHRM3, CHGA, CLDN7, DSCC1, KLHL32, ALLC, HROB, LOC728024, KIF20B, AP5M1, LOC389405, ASNS, ALDH1A3, ICE2P1, MTG1, CSTF2, ATP9B, HBZ,
GNG12, LINC01551, ARHGAP31, MMP15, BDKRB1, IL25, LRTM1, ERLIN2, GANC, KRTAP20-2, FAM217B, DPPA5, KIF11, FAM13C, CRLF3, GATA3-AS1, LYZL6, LINGO4, ATXN2, ASAP2, MYO1F, ARID1B, ESPNP, GRM5, ATP7B,
GLTPD2, CT45A1, H2BC18, MTO1, C1QTNF12, H3Y2, MAGEA1, FSCB, CELA3B, MAGI3, INO80C, YWHAH-AS1, MLST8, FBXO36, HSD17B14, CBS, LRRC9, APOL3, KIAA0586, MAPKAPK5, KRTAP7-1, ATRX, CDH11, AHNAK2, BCLAF3,
LEMD2, KRT8P11, KCNG4, EGR2, HACD3, ATP5MC1P3, DR1, HNRNPU, C2orf80, FOXJ1, CST1, LRRC34, ADAMTSL2, LINC02694, CHRNA6, ALKBH8, MAPK8, DSP, APBB3, LBR, KIAA1549L, CSGALNACT1, IFFO2, MAGT1, LOC283710,
ENTPD8, HHIPL2, BRIP1, MID1, LAYN, ADAMTS9, MRFAP1, FXYD5, LAMP2, DECR2, C1QC, FEZF1, GGT8P, MAML2, AP2B1, CEP57, KEAP1, ELOVL7, CEP70, ISG20L2, CHST14, CCR4, MAZ, DDR2, ELF5,
KCNJ2, LRTM3, C1QB, CPOX, CNNM1, COL5A3, CLIP4, ISL2, AMOT, SHISAL1, CCR6, MRPS18A, ARPC3, MT1IP, ARHGEF10, CD19, FOXRED1, APOBEC3H, CYP17A1, CEP126, MNX1-AS1, LRRC10, AK7, MYH6, GABRB3,
LRP2BP, ADAP2, H2BC13, EXOC1, CARHSP1, IRX2-DT, LY9, CD300LB, KRT87P, CLDND2, TERB2, GPR176, ANGPTL1, DKFZP451A211, MOBP, AKT3, INSRR, EIF2D, FNDC3B, LINC00518, ADSS1, LPXN, HYAL1, ABCG8, BEND6,
ADAM10, FLT3, INO80, MRPS24, LOC644135, CKMT2, CREBZF, CASP9, KLHL7, GGT5, MIR1915HG, C2orf68, AHNAK, ICOS, EXOC2, JOSD2, CEP170B, CD1E, DNAH5, FH, IWS1, BFAR, FIRRE, ANKRD31, LINC00312,
COLGALT2, LONRF2, ZFHX3, IFNB1, GPS1, KHDC1P1, LMNB2, LIPG, MISO1, MKRN8P, AASDHPPT, KLHL5, KIR2DS2, FTH1, SHOC1, CMA1, CDK19, GPM6B, LRP6, DRC7, CEP41, IFT140, CYP2B7P, ANKRD40, ASB17,
ANKRD39, GRAPL, GART, B9D1, LMO1, GTSF1, FLAD1, LRP1, BAAT, FABP5P1, CDHR1, IFT122, MIDEAS, ITIH1, GNGT1, HSPG2, MYH13, B4GALNT3, NAALADL1, ADAMTSL1, KCNK10, OTULINL, CD6, AVEN, LBH,
ESS2, C18ORF21, ITGA3, DUX4L4, GPAT2, MPC2, FANCE, FNBP1, HNRNPA1P60, LOC283440, DPY19L2P1, EFNB3, AK4P3, FAAP24, KDM8, FAM184A, GGTLC1, DHX16, EAF1, FREM1, KCTD11, GINM1, H2BC17, CCDC83, LMCD1,
ATXN7L2, FAM222A, COPRS, CCDC77, LOC442293, HOXB7, ARHGEF2, GAST, MSANTD2, FAM169A, MICU2, FAM76A, LAMA2, ARCN1, DCAF4L1, FBN2, DBH, CLPX, MYOT, ALG13, HTR3C, DUSP9, KRTAP5-8, LOC647323, DNAJB11,
LIN7B, LOC220729, MTX1, GGT4P, IL17B, LRRD1, CCNP, BOD1, KCNN1, MMP14, ITGA6, ERLEC1, ME3, KRT14, KIF21B, ADAMTS17, ITCH, CCDC184, HOXB8, FLOT1, DNM2, FAM107A, MAP3K2, CYRIA, CKM,
INCA1, MNDA, FLNC, LSM5, ARHGAP11A, KAT7, EBI3, GLA, ALDH1B1, C12orf43, LYRM2, C3orf80, AUTS2, GALNT10, GDF5, BBX, BGN, LMLN, DHFR2, GPER1, HID1, TASOR, IQCK, MPIG6B, MSLNL,
HPS5, GPR157, CYSLTR2, CENATAC, AOC2, RBIS, C9, LOC388210, EIF4G2, FOXC2, ALKBH7, CDK14, CRIPT, BLOC1S1, IL1A, IL31RA, ASF1B, CLCNKA, AADAC, CDK1, LOC440742, MRPL18, CPXM1, FOSB, DNER,
MCEE, FAR2, KIF4A, HACD4, ECI2, ELFN2, LSAMP, ADAMTS16, FYTTD1, C5orf63, LPO, KYAT3, GJD3, IRX3, ANO9, HACD1, EIF4EBP2, IL34, JMJD4, DVL2, FAM53A, CERS5, CXCL14, CEPT1, HCFC1,
LOC150776, NAB2, AKR7A2, CEP68, CCDC85C, CENPF, LINC00216, DDRGK1, ATP6V1H, C1QL4, MROH5, MSL2, AP1S3, ARL6IP4, B3GNT2, METTL1, C21orf91, CLMP, CRB2, C12orf60, LOC81691, ARSK, IRF2BP1, CRYBG3, LOC654342,
CRMA, ELMOD3, KNOP1, KIAA0753, GTPBP1, CLTC, RAB5IF, GRM4, CDH4, LOC645967, ARMC2, GABRQ, H3P44, ADCY3, DTWD1, GLYATL2, ACO2, LINC01548, COMMD8, LHX5, ABCC2, CENPVL3, LRP5, ANKRD34A, CLNK,
CES1, CNTN4, KCNV1, FANCG, GPR158, FBXO39, HSD11B1L, DEFB116, FICD, APEH, GALR2, HMGN1P38, LOC642677, IBA57, LRRC23, EPB41L4A-AS1, CBFB, ADAT2, CDRT15L2, BCL2L1, CENPP, GNG7, HSP90B3P, LOC653739, DEFB135,
AP1G2, C9ORF118, HDAC5, MIR17HG, LOC648934, CBX3P2, ENPP6, LALBA, GPR161, HARS2, IRAK2, LIPN, CEACAM6, ABCC1, LIN7C, DYRK1A, KATNIP, ETV3, CYP2D6, KCTD16, FAM219B, ABCA6, FLJ11292, CYP2A6, FAHD1,
ASIC2, LINC00314, LOC339862, GAL, CIMIP5, MEAF6, KIT, MDFIC, C11orf42, C11orf87, LOC284577, FOXR1, GPR119, CTCF, C1QA, BLID, CD248, EIF6, DDX60, ARHGEF28, LOC392489, BCL2L13, LINC00260, GALNT15, CD86,
ARHGEF7, KIF5B, FAM47B, CIRBP, CTPS2, LAMTOR4, ERAS, FBXO40, CTDSPL2, MIR4500HG, AADACL4, MT1XP1, ITGAX, ANKRD65, CD164L2, DEUP1, ATP6V1A, AP3M2, ARB2BP, KRT38, LPAL2, MRPL38, AQP7, GRSF1, IGFL1,
CLDN19, EPC1, PRXL2C, ATP6V1G3, CENPE, CAPN2, LINC00161, EXOC6, CDH2, FMO3, LOC102725135, LOC643513, ILF2, ATMIN, GLRA2, CCDC59, HRK, BACH1, DSCAML1, CDK5R2, CARD6, DMPK, KLK8, HLA-J, LOC646268,
LOC440059, OBSCN-AS1, CCDC90B, CHTF18, HIC1, DCN, BHLHE41, ADAMTS6, LYL1, KBTBD6, CACNB4, FGF4, ADAMTS5, LRRC8D, ZNF875, FEN1P1, MRPL22, LDHAL6B, ALS2, CHPF, LOC643043, GALNTL6, C2orf78, KASH5, KRT28,
GPR45, AKAIN1, ASB6, FABP1, DNAH1, MRPL9, C11orf24, GOT1L1, C1R, E2F1, GLUL, ABRAXAS2, MBD3L5, CYP2C18, LGALS7, ERMN, GALNT8, DLX2, EIF2B2, ALOX15, EME1, ELFN1, KCNJ5-AS1, FHL5, KIAA0319,
LEMD1, ABCA15P, LOC441666, LRRC19, LIN52, ARL14, HAUS6P1, MRPL36, ERBB3, EFS, DPH1, ANKRD34C, MLX, CRBN, HTRA3, MEF2C, LCN1P2, IFNA17, DNAJC17, CMTR1, ABRA, KIF2B, MTHFD1, ARL6IP1P2, EFHC1,
GOLGA8T, HEYL, MRTO4, ETF1, LSM6, CA8, CLIC6, RTL8A, ATP8B4, CASP6, FAM216B, KLK11, CNBD2, GCSH, GPR68, KRT222, EVX1, CYP7A1, COL12A1, LINC00242, KRT18P8, MFHAS1, KIF12, CDC6, GEMIN8,
VPS35L, CDH3, IER5, LOC643784, KIFC2, MINDY4B, COASY, DHRS1, ACTR3C, C15orf32, DCAF8L2, C1orf115, KRTAP5-10, FNTA, APBB2, HMCN2, ESX1, COL25A1, LIG3, CCDC142, DOCK9, BCAN, GCNT4, KRIT1, MED20,
GATAD1, CNPY4, MROH3P, CCNYL3, ARID3C, ADAT1, GPR22, KLHL12, ADIPOR1P1, C2orf42, IL10, DPAGT1, KAAG1, LOC646865, MAST2, C1D, CYP2E1, C11orf97, PLPPR1, ANAPC4, CNOT2, MRGPRD, C8orf76, MAP1LC3C, CATSPER2P1,
AKR1C1, FAM20C, CNPY1, PRECSIT, COL1A2, FIP1L1, GPR84, KCNH3, FAM66E, ALG5, CCM2L, LOC285423, IQSEC2, CTBP2, FCGR3B, RIPOR1, MRPL28, CORIN, CACNG6, ACP1, ATG4B, EPHB4, HGF, ACTR8, CTNNBL1,
LRRC8E, FAM50A, LAMTOR1, GNAI2, KCNS3, C20orf141, AP2S1, LYPD8, FLJ20712, LOC102724488, METTL13, GDPGP1, MAS1, ANKHD1, LRP4, ARX, HSD11B1, CORO2B, EEF1DP5, ATP11A, GGN, CYP2A7, CRIP2, H2AX, CHCHD7,
AMPH, GRIK1, MRO, GRIPAP1, ARAP2, LRRC38, CACNA1A, CA3, TMEM131L, CYREN, NAA10, LIPH, LRFN2, IFT43, HR, BAK1P1, MLH1, FTL, FRMD3, FPGT-TNNI3K, H2AJ, CIDEC, ACSL6, CNR2, AFF4,
NAA11, MRPS26, HAX1, DNAH6, EDDM3B, DLGAP1, DAZAP1, IL2RB, GPN1, IFNL3, HCFC1R1, HMOX2, CFAP276, TMEM94, ADGRL1, AGTR2, DARS2, CAPN6, CTTNBP2NL, APOL4, FGD6, CAPN9, MTNR1B, LOC389906, KLHL24
